# Mitochondrial Translation

Organism: Homo sapiens
Source: Enrichr library Reactome Pathways 2024
Set type: genes taking part in a curated pathway
Resource: https://reactome.org/download-data

Genes (97):
- AURKAIP1 (aurora kinase A interacting protein 1)
- CHCHD1 (coiled-coil-helix-coiled-coil-helix domain containing 1)
- DAP3 (death associated protein 3)
- ERAL1 (Era like 12S mitochondrial rRNA chaperone 1)
- GADD45GIP1 (GADD45G interacting protein 1)
- GFM1 (G elongation factor mitochondrial 1)
- GFM2 (GTP dependent ribosome recycling factor mitochondrial GFM2)
- KGD4 (alpha-ketoglutarate dehydrogenase subunit 4)
- MRPL1 (mitochondrial ribosomal protein L1)
- MRPL10 (mitochondrial ribosomal protein L10)
- MRPL11 (mitochondrial ribosomal protein L11)
- MRPL12 (mitochondrial ribosomal protein L12)
- MRPL13 (mitochondrial ribosomal protein L13)
- MRPL14 (mitochondrial ribosomal protein L14)
- MRPL15 (mitochondrial ribosomal protein L15)
- MRPL16 (mitochondrial ribosomal protein L16)
- MRPL17 (mitochondrial ribosomal protein L17)
- MRPL18 (mitochondrial ribosomal protein L18)
- MRPL19 (mitochondrial ribosomal protein L19)
- MRPL2 (mitochondrial ribosomal protein L2)
- MRPL20 (mitochondrial ribosomal protein L20)
- MRPL21 (mitochondrial ribosomal protein L21)
- MRPL22 (mitochondrial ribosomal protein L22)
- MRPL23 (mitochondrial ribosomal protein L23)
- MRPL24 (mitochondrial ribosomal protein L24)
- MRPL27 (mitochondrial ribosomal protein L27)
- MRPL28 (mitochondrial ribosomal protein L28)
- MRPL3 (mitochondrial ribosomal protein L3)
- MRPL30 (mitochondrial ribosomal protein L30)
- MRPL32 (mitochondrial ribosomal protein L32)
- MRPL33 (mitochondrial ribosomal protein L33)
- MRPL34 (mitochondrial ribosomal protein L34)
- MRPL35 (mitochondrial ribosomal protein L35)
- MRPL36 (mitochondrial ribosomal protein L36)
- MRPL37 (mitochondrial ribosomal protein L37)
- MRPL38 (mitochondrial ribosomal protein L38)
- MRPL39 (mitochondrial ribosomal protein L39)
- MRPL4 (mitochondrial ribosomal protein L4)
- MRPL40 (mitochondrial ribosomal protein L40)
- MRPL41 (mitochondrial ribosomal protein L41)
- MRPL42 (mitochondrial ribosomal protein L42)
- MRPL43 (mitochondrial ribosomal protein L43)
- MRPL44 (mitochondrial ribosomal protein L44)
- MRPL45 (mitochondrial ribosomal protein L45)
- MRPL46 (mitochondrial ribosomal protein L46)
- MRPL47 (mitochondrial ribosomal protein L47)
- MRPL48 (mitochondrial ribosomal protein L48)
- MRPL49 (mitochondrial ribosomal protein L49)
- MRPL50 (mitochondrial ribosomal protein L50)
- MRPL51 (mitochondrial ribosomal protein L51)
- MRPL52 (mitochondrial ribosomal protein L52)
- MRPL53 (mitochondrial ribosomal protein L53)
- MRPL54 (mitochondrial ribosomal protein L54)
- MRPL55 (mitochondrial ribosomal protein L55)
- MRPL57 (mitochondrial ribosomal protein L57)
- MRPL58 (mitochondrial ribosomal protein L58)
- MRPL9 (mitochondrial ribosomal protein L9)
- MRPS10 (mitochondrial ribosomal protein S10)
- MRPS11 (mitochondrial ribosomal protein S11)
- MRPS14 (mitochondrial ribosomal protein S14)
- MRPS15 (mitochondrial ribosomal protein S15)
- MRPS16 (mitochondrial ribosomal protein S16)
- MRPS17 (mitochondrial ribosomal protein S17)
- MRPS18A (mitochondrial ribosomal protein S18A)
- MRPS18B (mitochondrial ribosomal protein S18B)
- MRPS18C (mitochondrial ribosomal protein S18C)
- MRPS2 (mitochondrial ribosomal protein S2)
- MRPS21 (mitochondrial ribosomal protein S21)
- MRPS22 (mitochondrial ribosomal protein S22)
- MRPS23 (mitochondrial ribosomal protein S23)
- MRPS24 (mitochondrial ribosomal protein S24)
- MRPS25 (mitochondrial ribosomal protein S25)
- MRPS26 (mitochondrial ribosomal protein S26)
- MRPS27 (mitochondrial ribosomal protein S27)
- MRPS28 (mitochondrial ribosomal protein S28)
- MRPS30 (mitochondrial ribosomal protein S30)
- MRPS31 (mitochondrial ribosomal protein S31)
- MRPS33 (mitochondrial ribosomal protein S33)
- MRPS34 (mitochondrial ribosomal protein S34)
- MRPS35 (mitochondrial ribosomal protein S35)
- MRPS5 (mitochondrial ribosomal protein S5)
- MRPS6 (mitochondrial ribosomal protein S6)
- MRPS7 (mitochondrial ribosomal protein S7)
- MRPS9 (mitochondrial ribosomal protein S9)
- MRRF (mitochondrial ribosome recycling factor)
- MT-RNR1 (mitochondrially encoded 12S RNA)
- MT-RNR2 (mitochondrially encoded 16S RNA)
- MT-TV (mitochondrially encoded tRNA valine)
- MTFMT (mitochondrial methionyl-tRNA formyltransferase)
- MTIF2 (mitochondrial translational initiation factor 2)
- MTIF3 (mitochondrial translational initiation factor 3)
- MTRF1L (mitochondrial translation release factor 1 like)
- OXA1L (OXA1L mitochondrial inner membrane insertase)
- PTCD3 (pentatricopeptide repeat domain 3)
- RPS12 (ribosomal protein S12)
- TSFM (Ts translation elongation factor, mitochondrial)
- TUFM (Tu translation elongation factor, mitochondrial)
